# Central hypoventilation

Organism: Homo sapiens
Source: DisGeNET, all sources
Class: Finding

Score 0.1 to 0.3 (16):
ASCL1, DCTN1, EDN3, GDNF, MECP2, NDUFB8, NDUFS2, RET, SURF1, TPM2, TPM3, PHOX2B, SCO2, NDUFAF3, MYPN, NDUFAF2

UMLS: C3805839
